Organism: Caenorhabditis elegans
Source: TFLink, small- and large-scale evidence

Targets (203):
wrt-3, tyr-3, swsn-3, his-1, dnj-29, cbl-1, spc-1, twk-21, sri-10, fut-4, ifet-1, cdk-4, jmjd-3.3, rpl-15, vab-19, cox-6A, tre-1, aqp-9, trap-2, fce-2, brc-1, vig-1, fbxc-44, ints-4, irld-49,
lsy-13, rps-19, twk-10, rps-3A, rgs-4, lgc-52, ttc-7, cept-2, rab-7, sre-1, try-3, kcnl-1, clec-2, sre-23, drr-2, mpz-3, nhr-41, mtss-1, ftn-1, mma-1, gcy-35, nmad-1, twk-5, clec-126, egg-5,
pph-5, idhg-1, haf-6, clec-103, nas-10, cyc-2.1, srh-269, alg-5, ndx-1, fip-1, eya-1, lim-8, sec-15, plrg-1, cox-6B, ceh-2, tmed-10, atx-2, tfg-1, fbxb-100, spe-48, hxk-2, cdc-48.1, rps-28, twf-2,
twk-13, puf-9, rpl-35, str-89, nduf-9, mrg-1, ceh-43, dgat-2, oac-1, par-2, spcs-2, clec-115, col-72, rsr-1, ajm-1, atp-1, rpl-18A, fbxa-219, cogc-3, dad-1, cJTB-like, hst-6, ima-1, tos-1, srab-12,
nep-26, chst-1, nspc-17, pars-2, ddp-1, lido-13, vha-9, clpp-1, his-3, hsp-1, pkd-2, ile-2, stn-2, rpl-3, mex-1, sri-5, epg-9, pqn-71, nhr-255, epn-1, tpra-1, mrps-28, hsr-9, spe-9, rocf-1,
irld-48, pcrg-1, lin-15B, pbrm-1, dvc-1, gei-6, srh-233, ncs-5, hach-1, lev-9, pab-2, mdt-26, cdk-9, hrpl-1, paqr-1, ccdc-47, mrpl-23, col-104, snt-6, hrpr-1, cox-5B, iff-2, ift-43, sre-21, ins-39,
flp-23, cpf-2, pygl-1, rab-18, srz-58, set-16, kvs-3, mcrs-1, dhs-8, ceh-38, npp-8, rga-8, anmt-2, acs-19, tasp-1, nhr-170, col-185, lgc-11, aat-3, sor-3, clec-114, kbp-4, spcs-3, malt-1, spp-13,
mig-22, gfi-3, mrck-1, cutl-23, cyp-43A1, gcy-33, vps-37, ears-2, mlcd-1, sms-3, smg-2, fld-1, rnf-121, mdt-22, jtr-1, ncx-1, krr-1, serp-1.1, pqn-94, twk-46, fbxb-58, mom-1, cyp-33D3, mel-46, gst-27,
srd-44, hsp-60, rga-2

Transcription factor: tftc-3 (TPR_REGION domain-containing protein)
